Organism: Danio rerio
Source: FishEnrichr library Anatomy GeneRIF Predicted zscore
Set type: genes predicted for the term from their co-expression with genes already linked to it

Genes (32):
ism1, notch3, ihhb, sec31a, amotl2a, lamb1a, cemip2, cd2ap, alcamb, wls, frem1b, smo, sparc, fzd7b, bmp3, tp63, yap1, cav1, crabp2a, dlx3b, net1, bmp2a, wnt5b, dld, lama1,
gpc4, vangl2, dusp6, epha4a, fgfr1a, gli2a, tfap2c

Gene set: tooth pulp
